Organism: Homo sapiens
Source: Enrichr library PFOCR Pathways 2023
Set type: genes read from a pathway figure of a published paper
Resource: https://pfocr.wikipathways.org/

Genes (26):
- ADIPOQ (adiponectin, C1Q and collagen domain containing)
- ADRB3 (adrenoceptor beta 3)
- AKT2 (AKT serine/threonine kinase 2)
- CFTR (CF transmembrane conductance regulator)
- CPT2 (carnitine palmitoyltransferase 2)
- CRTC2 (CREB regulated transcription coactivator 2)
- EEF2 (eukaryotic translation elongation factor 2)
- EEF2K (eukaryotic elongation factor 2 kinase)
- FASN (fatty acid synthase)
- GYS1 (glycogen synthase 1)
- HMGCR (3-hydroxy-3-methylglutaryl-CoA reductase)
- INS (insulin)
- INS2
- INSR (insulin receptor)
- IRS2 (insulin receptor substrate 2)
- LIPE (lipase E, hormone sensitive type)
- MLYCD (malonyl-CoA decarboxylase)
- MTOR (mechanistic target of rapamycin kinase)
- NOS3 (nitric oxide synthase 3)
- PFKFB3 (6-phosphofructo-2-kinase/fructose-2,6-biphosphatase 3)
- PRKAG2 (protein kinase AMP-activated non-catalytic subunit gamma 2)
- PRKAR2B (protein kinase cAMP-dependent type II regulatory subunit beta)
- RPTOR (regulatory associated protein of MTOR complex 1)
- SLC2A4 (solute carrier family 2 member 4)
- SRC (SRC proto-oncogene, non-receptor tyrosine kinase)
- TBCD (tubulin folding cofactor D)

Gene list: PMC5084027 F4
Study: PMC5084027
